# pattern recognition receptor activity (GO:0038187)

Organism: Rattus norvegicus
Source: miEAA, GO Annotations indirect mature

microRNAs (2):
- rno-miR-144-3p
- rno-miR-344b-1-3p
